# removal of RNA primer involved in mitotic DNA replication

Organism: Candida parapsilosis CDC317
Source: Gene Ontology annotations
Aspect: biological process
Evidence codes: IEA electronic annotation

Any DNA replication, removal of RNA primer that is involved in mitotic cell cycle DNA replication.

Genes annotated directly (1):
- PIF1 (DNA helicase): acts upstream of or within, IEA

Identifier: GO:1903469
Synonyms: DNA replication, removal of RNA primer involved in DNA replication involved in S phase involved in mitotic cell cycle; DNA replication, removal of RNA primer involved in DNA replication involved in S-phase involved in mitotic cell cycle; DNA replication, removal of RNA primer involved in mitotic nuclear cell cycle DNA replication; Okazaki initiator RNA removal involved in DNA replication involved in S phase involved in mitotic cell cycle; Okazaki initiator RNA removal involved in DNA replication involved in S-phase involved in mitotic cell cycle; Okazaki initiator RNA removal involved in mitotic cell cycle DNA replication
Parent terms: is a DNA replication, removal of RNA primer; is a mitotic cell cycle process; part of mitotic DNA replication
